# organonitrogen compound catabolic process

Organism: Homo sapiens
Source: Harmonizome dataset GO Biological Process Annotations 2015
Set type: biological process

The chemical reactions and pathways resulting in the breakdown of organonitrogen compound. (Gene Ontology, GO_1901565)

Genes (316):
ALDH5A1, GOT1, SLC6A3, GBA2, SDC2, PDE7A, PAH, OGDH, KYNU, IDO2, NT5C3A, ENPP2, PDE2A, CD44, CYP2D6, AFMID, PDE4C, DERA, CHI3L2, AICDA, NAGA, SMPD4, GPT2, BLVRA, HYAL1,
CHIT1, GAD1, GGT1, PDE4B, AGXT, UPP2, DPYS, DDAH2, HIBCH, APOBEC1, HPRT1, PDE11A, MPST, ALDH7A1, MBD4, KMO, DAO, TST, HMOX2, GCSH, NUDT9, DTD1, ASL, SHMT1, ENPP4,
SGSH, BCKDK, IDE, NT5C, PGLYRP4, PPT1, ACE, QDPR, ARG1, ACMSD, APOBEC3H, GPX1, BCAN, MUTYH, PCYOX1L, DUT, PPAT, UGT1A4, GBA3, ALDH1L1, IDS, CHIA, FUCA1, MAOB, PGLYRP1,
AGXT2, MAPDA, SMPD1, NOS3, VCAN, PDE8B, CPS1, APOBEC3G, ENPEP, AUH, UROC1, ASPA, ENOSF1, NEU4, DPYSL5, GM2A, DHPS, PGLYRP2, AMT, ASRGL1, APOBEC3F, PDE3B, SAT1, PNPLA8, DPYSL2,
DLD, LIPC, FMOD, TET2, SLC9A1, DDO, NT5M, ECE1, ACAD8, UNG, GPT, CDA, SMPDL3A, HINT1, GDA, GUSB, KERA, AMDHD1, SAMHD1, PDE3A, GPC4, HPSE2, ACE2, ADAMTS13, GPC2,
SDC1, PDE8A, DBH, HPSE, HYAL3, FGF2, DPYD, SMPDL3B, CAD, CDO1, AHCY, AMPD3, NUDT15, PRODH2, ENTPD4, FTCD, SPACA3, SMPD3, APOBEC2, URAD, HAL, PDXP, ASPDH, CHID1, MAOA,
LYG2, SLC25A21, NCAN, NT5E, GLA, BCKDHA, ALLC, LTA4H, OGN, HEXA, ACADSB, HAAO, HYAL2, TPP1, ACAT1, CHI3L1, LYVE1, PDE1A, THNSL2, APOBEC3C, NT5C2, PDE4D, UPP1, GPC3, CSPG4,
KYAT3, GLS, BLVRB, ADA, KYAT1, SMOX, COMT, GCAT, GNS, MTAP, GLUD1, IDO1, PRTFDC1, PDE4A, PDE10A, CRMP1, CSPG5, HOGA1, MLYCD, DBT, GLDC, ENPP7, NEU3, ABHD12, TDG,
OTC, IVD, HSPG2, SDC4, GSTZ1, PDE5A, SUOX, NUDT16, NTHL1, PDE1B, ACER1, AGRN, CYP3A5, MCCC1, OVGP1, CSAD, GOT2, UPB1, QPRT, PRELP, MCCC2, OGG1, NAGLU, NUDT1, PGLYRP3,
LRTOMT, OMD, NUDT12, GAD2, NOS2, XPNPEP1, CEMIP, IDUA, ARSB, AASS, TYMP, PIPOX, LYG1, SDC3, DTD2, CTSH, GPC5, TGFB1, GPC6, SPHK1, PCBD1, CTBS, SDSL, ABAT, NT5C1A,
AMBP, TAT, SLC25A10, DLST, ADA2, PAOX, SQOR, SAT2, PDE7B, TDO2, PNP, MPG, ETHE1, MTRR, HGSNAT, LUM, BCKDHB, FAH, HEXB, AADAT, HGD, GALC, UGT1A1, GALNS, ALDH4A1,
CTH, DDAH1, PRODH, BCAT1, CPQ, HMGCL, NUDT18, GLUD2, ALDH6A1, DPYSL3, STAB2, CHP1, DCN, CYP3A4, HMMR, PCYOX1, GLB1, DPYSL4, GBA1, NOS1, HMOX1, HDC, NEU2, CPN1, ITPA,
ALDH1L2, SMUG1, XDH, HIBADH, BGN, GLUL, SGPL1, CAT, GPC1, HYAL4, GCDH, HSD17B10, NUDT7, SDS, HPD, BCAT2

Link: http://amigo.geneontology.org/amigo/term/GO:1901565
